UDP-glucuronate dehydrogenase activity
Escherichia coli K-12, Gene Ontology annotations

Catalysis of the reaction: UDP-alpha-D-glucuronate + NAD+ = UDP-beta-L-threo-pentopyranos-4-ulose + CO2 + NADH.

Identifier: GO:0099618
Synonyms: UDP-GlcUA decarboxylase activity; UDP-glucuronic acid dehydrogenase activity
Parent terms: is a oxidoreductase activity, acting on the CH-OH group of donors, NAD or NADP as acceptor
Aspect: molecular function
Evidence codes: IDA direct assay; IEA electronic annotation

Genes annotated directly (1):
- arnA (fused UDP-4-amino-4-deoxy-L-arabinose formyltransferase/UDP-glucuronate dehydrogenase): enables, IDA PMID:15491143; IEA
